GO term: vesicle budding from membrane
Species: Rattus norvegicus
Database: Gene Ontology annotations
Description: The evagination of a membrane, resulting in formation of a vesicle.
Identifier: GO:0006900
Synonyms: membrane evagination; vesicle biosynthesis; vesicle formation
Parent terms: is a vesicle organization; is a membrane organization; part of vesicle-mediated transport
Child terms with annotated genes: vesicle coat assembly (18); COPI-coated vesicle budding (6); Golgi vesicle budding (8); synaptic vesicle budding (11); intralumenal vesicle formation (2); COPII-coated vesicle budding (28)
Aspect: biological process
Evidence codes: IBA biological aspect of ancestor; IDA direct assay; IEA electronic annotation; ISO sequence orthology; TAS traceable author statement

Genes annotated directly (4):
- Mob4 (MOB family member 4, phocein): involved in, TAS PMID:11872741
- Picalm (phosphatidylinositol binding clathrin assembly protein): involved in, IBA; ISO
- Ap2m1 (adaptor related protein complex 2 subunit mu 1): involved in, IEA; ISO
- Wasl (WASP like actin nucleation promoting factor): involved in, IDA PMID:20730103

Genes annotated directly: involved in, ISO (5):
Anxa2, Cers2, Fnbp1l, S100a10, Vps4a

Genes annotated directly: involved in, IBA (5):
- Chmp4bl1 (chromatin modifying protein 4B-like 1)
- Chmp4c (charged multivesicular body protein 4C)
- Chmp5 (charged multivesicular body protein 5)
- Chmp7 (charged multivesicular body protein 7)
- Snap91 (synaptosome associated protein 91)

Genes annotated directly: acts upstream of or within, ISO (4):
- Axdnd1 (axonemal dynein light chain domain containing 1)
- Fabp1 (fatty acid binding protein 1)
- Fsip1 (fibrous sheath interacting protein 1)
- P2rx7 (purinergic receptor P2X 7)

Further genes annotated to more specific terms (50):
- Ap1g1 (adaptor related protein complex 1 subunit gamma 1)
- Ap1s2 (adaptor related protein complex 1 subunit sigma 2)
- Ap3d1 (adaptor related protein complex 3 subunit delta 1)
- Arf1 (ARF GTPase 1)
- Arfgap2 (ARF GTPase activating protein 2)
- Arfgap3 (ARF GTPase activating protein 3)
- Btbd8 (BTB domain containing 8)
- Cideb (cell death-inducing DFFA-like effector b)
- Cltb (clathrin, light chain B)
- Cul3 (cullin 3)
- Dnm1 (dynamin 1)
- Dnm2 (dynamin 2)
- Dnm3 (dynamin 3)
- Gbf1 (golgi brefeldin A resistant guanine nucleotide exchange factor 1)
- Golph3 (golgi phosphoprotein 3)
- Golph3l (golgi phosphoprotein 3-like)
- Klhl12 (kelch-like family member 12)
- Lrrk2 (leucine-rich repeat kinase 2)
- Mapk15 (mitogen-activated protein kinase 15)
- Mia2 (MIA SH3 domain ER export factor 2)
- Mia3 (MIA SH3 domain ER export factor 3)
- Mx1 (MX dynamin like GTPase 1)
- Mx2 (MX dynamin like GTPase 2)
- Myo18a (myosin XVIIIa)
- Pdcd6 (programmed cell death 6)
- Pef1 (penta-EF hand domain containing 1)
- Preb (prolactin regulatory element binding)
- Prkci (protein kinase C, iota)
- Rab1a (RAB1A, member RAS oncogene family)
- Rilp (Rab interacting lysosomal protein)
- Sar1a (secretion associated, Ras related GTPase 1A)
- Sar1b (secretion associated, Ras related GTPase 1B)
- Scap (SREBF chaperone)
- Sec13 (SEC13, nuclear pore and COPII component)
- Sec16a (SEC16 homolog A, endoplasmic reticulum export factor)
- Sec23a (SEC23 A, COPII component)
- Sec23b (SEC23 B, COPII component)
- Sec24a (SEC24 homolog A, COPII component)
- Sec24b (SEC24 homolog B, COPII component)
- Sec24c (SEC24 homolog C, COPII component)
- Sec24d (SEC24 homolog D, COPII component)
- Sec31a (SEC31 homolog A, COPII component)
- Snx3 (sorting nexin 3)
- Surf4 (surfeit 4)
- Tbc1d20 (TBC1 domain family, member 20)
- Tfg (trafficking from ER to golgi regulator)
- Tmed10 (transmembrane p24 trafficking protein 10)
- Tmed9 (transmembrane p24 trafficking protein 9)
- Vapa (VAMP associated protein A)
- Vapb (VAMP associated protein B and C)
